cfa-miR-504
Canis lupus familiaris, miRDB v6.0

Method: targets predicted by MirTarget, scored from 50 to 100; a score above 80 is most likely real

Predicted targets, score 80 to 90 (21):
ABCB8 ADAT1 CEP170 CMKLR1 CXXC4 DBT DEAF1 ELOVL6 GATA3 GIMAP7 GMIP GRID2IP IL1RAPL1 KRT4 LOC102151289 MTR NEK10 NOC3L RSAD2 TENT4B ZNF641

Predicted targets, score 90 to 100 (3):
- HMMR (hyaluronan mediated motility receptor)
- KCNK2 (potassium two pore domain channel subfamily K member 2)
- TP53INP1 (tumor protein p53 inducible nuclear protein 1)

Transcript models since retired from RefSeq, score 80 or more (44):
XM_014115243, XM_014114000, XM_014113037, XM_545633, XM_014114328, XM_014115238, XM_005634344, XM_005621157, XM_005632649, XM_014113759, XM_546689, XM_014120563, XM_014109314, XM_014111462, XM_014112692, XM_005641901, XM_005641902, XM_005631091, XM_014115244, XM_005634343, XM_014118910, XM_005624271, XM_005636346, XM_014114302, XM_005634968,
XM_014114329, XM_005620313, XM_014106275, XM_014108014, XM_005632648, XM_014115237, XM_014112726, XM_005622108, XM_005634342, XM_014111708, XM_014116430, XM_014108013, XM_005642255, XM_014115103, XM_014111709, XM_014115104, XM_014115239, XM_014114327, XM_014108635
